Organism: Homo sapiens
Source: DISEASES (Jensen lab), knowledge channel; confidence from 1 to 5

Genes annotated directly (3):
- HBA1: confidence 5, MedlinePlus
- HBA2: confidence 5, MedlinePlus
- ATRX (ATRX chromatin remodeler): confidence 5, MedlinePlus

Further genes annotated to more specific terms (1):
LBR

Term: alpha thalassemia
A thalassemia involving the genes HBA1and HBA2 hemoglobin genes.
Identifier: DOID:1099
Synonyms: alpha thalassaemia; alpha-thalassemia and related diseases; alpha-Thalassemias; A-Thalassemia
Parent terms: is a thalassemia
Child terms with annotated genes: alpha thalassemia-X-linked intellectual disability syndrome (1); Hydrops Fetalis (1)
